Idiopathic gynecomastia
Homo sapiens, DisGeNET, all sources

UMLS: C2315209
Class: Disease or Syndrome

Score below 0.1, mostly text-mined (6):
- ESR1 (estrogen receptor 1)
- CYP19A1 (cytochrome P450 family 19 subfamily A member 1)
- MT-CO2 (mitochondrially encoded cytochrome c oxidase II)
- PGR (progesterone receptor)
- PTGS2 (prostaglandin-endoperoxide synthase 2)
- MTCO2P12 (MT-CO2 pseudogene 12)
